# collagen metabolic process

Organism: Canis lupus familiaris
Source: Gene Ontology annotations
Aspect: biological process
Evidence codes: IBA biological aspect of ancestor; IEA electronic annotation

The chemical reactions and pathways involving collagen, any of a group of fibrous proteins of very high tensile strength that form the main component of connective tissue in animals. Collagen is highly enriched in glycine (some regions are 33% glycine) and proline, occurring predominantly as 3-hydroxyproline (about 20%).

Genes annotated directly (4):
- HIF1A (hypoxia inducible factor 1 subunit alpha): involved in, IEA
- P3H1 (prolyl 3-hydroxylase 1): involved in, IEA; IBA
- P3H2 (prolyl 3-hydroxylase 2): involved in, IEA; IBA
- P3H3 (prolyl 3-hydroxylase 3): involved in, IEA; IBA

Further genes annotated to more specific terms (33):
- COL1A1 (collagen type I alpha 1 chain)
- CTSK (cathepsin K)
- CTSS (cathepsin S)
- CTSV (cathepsin V)
- MMP1 (matrix metallopeptidase 1)
- MMP11 (matrix metallopeptidase 11)
- MMP12 (matrix metallopeptidase 12)
- MMP13 (matrix metallopeptidase 13)
- MMP14 (matrix metallopeptidase 14)
- MMP15 (matrix metallopeptidase 15)
- MMP16 (matrix metallopeptidase 16)
- MMP17 (matrix metallopeptidase 17)
- MMP19 (matrix metallopeptidase 19)
- MMP2 (matrix metallopeptidase 2)
- MMP20 (matrix metallopeptidase 20)
- MMP21 (matrix metallopeptidase 21)
- MMP23 (matrix metallopeptidase 23)
- MMP24 (matrix metallopeptidase 24)
- MMP25 (matrix metallopeptidase 25)
- MMP26 (matrix metallopeptidase 26)
- MMP27 (matrix metallopeptidase 27)
- MMP28 (matrix metallopeptidase 28)
- MMP3 (matrix metallopeptidase 3 (stromelysin 1, progelatinase))
- MMP7 (matrix metallopeptidase 7)
- MMP8 (matrix metallopeptidase 8)
- MMP9 (matrix metallopeptidase 9)
- MRC2 (mannose receptor C-type 2)
- P3H4 (prolyl 3-hydroxylase family member 4 (inactive))
- PLOD2 (procollagen-lysine,2-oxoglutarate 5-dioxygenase 2)
- PRSS2 (serine protease 2)
- RCN3 (reticulocalbin 3)
- TMEM131 (transmembrane protein 131)
- TRAPPC8 (trafficking protein particle complex subunit 8)

Identifier: GO:0032963
Synonyms: collagen metabolism
Parent terms: is a metabolic process
Child terms with annotated genes: collagen catabolic process (27); collagen biosynthetic process (7)
